ctcf (CCCTC-binding factor (zinc finger protein))
Danio rerio, TFLink, small- and large-scale evidence

Targets (243):
-, abcg2a, abtb1, adgre5a, adgrl3.1, aebp2, agbl5, alad, alg11, alg12, arhgef11, arl4d, arpc5a, atf6, atic, atp5if1a, atp5mc3a, atxn1a, azi2, bambib, bckdha, bmpr1aa, brwd3, bscl2, caln2,
cart2, cav2, cbx1a, ccdc85al, ccnl1a, cd164, cdkn1a, clns1a, clocka, coa6, cops4, coq8ab, cpb2, crip2l, cul4b, dapk1, ddx20, ddx21, def6b, dido1, dmac2, dnajc14, dnd1, dtx3, dvl3a,
dynlt3, edar, eif3f, elovl8a, etnk2, evla, exosc10, exosc5, extl3, fam133b, fbln2, fgfrl1a, foxm1, frmd8, ftr12, ggcx, gkap1, gna12a, gpat3, gphnb, gtf3c2, hacd2, haus7, hdac10, hdac8,
hira, hist1h4l, hmox2a, hoxb5a, hrob, hsbp1a, iars2, idh3b, im:7147486, ipo9, iqgap1, iqgap2, irak1bp1, irak4, itm2ba, kansl1a, kansl1b, kcmf1, kcnh1a, keap1b, kifbp, klhl38b, kri1, larp4b, limk2,
llph, LOC110439853, lrrc41, lrrc57, m1ap, mafaa, map2k7, map3k12, map3k22, mark4b, matn3b, mbd5, mdm2, meaf6, med23, micu2, mien1, mrpl11, mrpl52, mto1, mtres1, mycbpap, n4bp2, naa30, ndst1a,
ndufs2, nhsb, noctb, nrg2b, nt5c2l1, nucb2a, nup107, nxn, pcdh10b, pcdh2a1, pdgfra, pds5b, pfdn6, phldb2b, pias2, pigp, pik3ap1, pip5k1bb, pkdccb, polr1a, ppardb, ppp1cb, ppp4cb, prkrip1, psmb3,
psmc6, ptcd3, ptpra, puf60b, pxylp1, qtgal, r3hdml, rab14, rbm11, rcor2, rdh8a, rerea, rhno1, riox1, rnf170, rnf215, romo1, rpz3, rpz6, rrm1, rtf2, rtknb, rwdd4, scaf11, scarb2c,
sec61a1b, seh1l, selenot2, senp7b, setbp1, sh3glb2a, si:ch211-11n16.2, si:ch211-189a15.5, si:ch211-225b11.4, si:ch211-266g18.10, si:ch73-193c12.2, si:ch73-223f5.1, si:dkey-11c5.11, si:dkey-174n20.1, si:dkey-230p4.1, si:dkey-234l24.8, si:dkey-239h2.3, si:dkey-65b13.1, si:dkey-6a5.3, si:dkey-7j14.5, si:dkey-87o1.2, slc30a6, slc44a5a, slc47a1, smg1,
snrpa1, snx30, sona, sorl1, sri, srpx2, srsf10b, ss18, stag1a, stag1b, stam2, strn4, stxbp5l, tiprl, tmem109, tmem203, tmem35a, tmem42a, tox, tpma, tra2b, trhr2, trim44, trip6, trpc4apa,
tslig3a, tuft1b, u2af1, ubac2, ubap1la, ube2z, vasna, vps72b, vwa10.1, wdr75, wdr81, wdr83, wnt6a, xpo6, yes1, zc3h18, znf292b, znf76
